Organism: Homo sapiens
Source: miEAA, miRPathDB GO Biological process mature

microRNAs (10):
- hsa-miR-1179
- hsa-miR-1180-3p
- hsa-miR-199a-3p
- hsa-miR-222-3p
- hsa-miR-23b-3p
- hsa-miR-26a-5p
- hsa-miR-27a-3p
- hsa-miR-27b-3p
- hsa-miR-34a-5p
- hsa-miR-621

microRNA set: regulation of cellular response to drug
